GO term: positive regulation of protein localization to cilium
Species: Gallus gallus
Database: Gene Ontology annotations
Description: Any process that activates or increases the frequency, rate or extent of protein localization to cilium.
Identifier: GO:1903566
Synonyms: up regulation of protein localization to cilium; up-regulation of protein localization to cilium; upregulation of protein localization to cilium
Parent terms: is a regulation of protein localization to cilium; is a positive regulation of protein localization
Regulates: positively regulates protein localization to cilium
Aspect: biological process
Evidence codes: IBA biological aspect of ancestor; IEA electronic annotation

Genes annotated directly (1):
- A0A3Q2UD49: involved in, IBA

Genes annotated directly: involved in, IEA (4):
CCDC88A, CROCC, DZIP1, GAS8
